spondylitis
Homo sapiens, Harmonizome dataset GeneRIF Biological Term Annotations

Set type: biological term
Association: gene-biological term associations from literature-supported statements describing functions of genes
Measurement: association by literature curation

Genes (143):
- ACE (angiotensin I converting enzyme)
- ADA (adenosine deaminase)
- ADIPOQ (adiponectin, C1Q and collagen domain containing)
- ADRB1 (adrenoceptor beta 1)
- AHSG (alpha 2-HS glycoprotein)
- ALPL (alkaline phosphatase, biomineralization associated)
- ANKH (ANKH inorganic pyrophosphate transport regulator)
- ANTXR2 (ANTXR cell adhesion molecule 2)
- APLN (apelin)
- AR (androgen receptor)
- ASPN (asporin)
- BSG (basigin (Ok blood group))
- CA1 (carbonic anhydrase 1)
- CARD9 (caspase recruitment domain family member 9)
- CCL2 (C-C motif chemokine ligand 2)
- CCN2 (cellular communication network factor 2)
- CCR6 (C-C motif chemokine receptor 6)
- CD14 (CD14 molecule)
- CD274 (CD274 molecule)
- CD68 (CD68 molecule)
- CDC42BPB (CDC42 binding protein kinase beta)
- CDSN (corneodesmosin)
- CNOT3 (CCR4-NOT transcription complex subunit 3)
- COL6A1 (collagen type VI alpha 1 chain)
- CRP (C-reactive protein)
- CTLA4 (cytotoxic T-lymphocyte associated protein 4)
- CXCL8 (C-X-C motif chemokine ligand 8)
- CYP1A1 (cytochrome P450 family 1 subfamily A member 1)
- CYP2D6 (cytochrome P450 family 2 subfamily D member 6 (gene/pseudogene))
- DKK1 (dickkopf Wnt signaling pathway inhibitor 1)
- ERAP1 (endoplasmic reticulum aminopeptidase 1)
- ERAP2 (endoplasmic reticulum aminopeptidase 2)
- FCGR2B (Fc gamma receptor IIb)
- FCRL3 (Fc receptor like 3)
- FCRL4 (Fc receptor like 4)
- FCRL5 (Fc receptor like 5)
- FOXO1 (forkhead box O1)
- GC (GC vitamin D binding protein)
- GHRL (ghrelin and obestatin prepropeptide)
- HAVCR2 (hepatitis A virus cellular receptor 2)
- HLA-A (major histocompatibility complex, class I, A)
- HLA-B (major histocompatibility complex, class I, B)
- HLA-C (major histocompatibility complex, class I, C)
- HLA-DPA1 (major histocompatibility complex, class II, DP alpha 1)
- HLA-DQA1 (major histocompatibility complex, class II, DQ alpha 1)
- HLA-E (major histocompatibility complex, class I, E)
- HMGB1 (high mobility group box 1)
- HSPA2 (heat shock protein family A (Hsp70) member 2)
- HSPA5 (heat shock protein family A (Hsp70) member 5)
- IFNG (interferon gamma)
- IGH (immunoglobulin heavy locus)
- IL10 (interleukin 10)
- IL11 (interleukin 11)
- IL12B (interleukin 12B)
- IL17A (interleukin 17A)
- IL18 (interleukin 18)
- IL1B (interleukin 1 beta)
- IL1R1 (interleukin 1 receptor type 1)
- IL1R2 (interleukin 1 receptor type 2)
- IL1RN (interleukin 1 receptor antagonist)
- IL2 (interleukin 2)
- IL21 (interleukin 21)
- IL22 (interleukin 22)
- IL23A (interleukin 23 subunit alpha)
- IL23R (interleukin 23 receptor)
- IL33 (interleukin 33)
- IL33R (interleukin 33 receptor)
- IL6 (interleukin 6)
- JAK2 (Janus kinase 2)
- JMY (junction mediating and regulatory protein, p53 cofactor)
- KDM5A (lysine demethylase 5A)
- KIR2DS1 (killer cell immunoglobulin like receptor, two Ig domains and short cytoplasmic tail 1)
- KIR2DS5 (killer cell immunoglobulin like receptor, two Ig domains and short cytoplasmic tail 5)
- KIR3DL1 (killer cell immunoglobulin like receptor, three Ig domains and long cytoplasmic tail 1)
- KIR3DL2 (killer cell immunoglobulin like receptor, three Ig domains and long cytoplasmic tail 2)
- KIR3DS1 (killer cell immunoglobulin like receptor, three Ig domains and short cytoplasmic tail 1)
- LAIR2 (leukocyte associated immunoglobulin like receptor 2)
- LEP (leptin)
- LEPQTL1 (Leptin, serum levels of)
- LRP5 (LDL receptor related protein 5)
- MBL2 (mannose binding lectin 2)
- MEFV (MEFV innate immunity regulator, pyrin)
- MICA (MHC class I polypeptide-related sequence A)
- MIR196A2 (microRNA 196a-2)
- MIR21 (microRNA 21)
- MIR221 (microRNA 221)
- MIR29A (microRNA 29a)
- MIRLET7I (microRNA let-7i)
- MMP3 (matrix metallopeptidase 3)
- MSX2 (msh homeobox 2)
- MTHFR (methylenetetrahydrofolate reductase)
- NAMPT (nicotinamide phosphoribosyltransferase)
- NELL1 (neural EGFL like 1)
- NEWENTRY
- NFKBIA (NFKB inhibitor alpha)
- NOD2 (nucleotide binding oligomerization domain containing 2)
- NOS2 (nitric oxide synthase 2)
- ORAI1 (ORAI calcium release-activated calcium modulator 1)
- ORMDL3 (ORMDL sphingolipid biosynthesis regulator 3)
- PADI4 (peptidyl arginine deiminase 4)
- PDCD1 (programmed cell death 1)
- PDCD1LG2 (programmed cell death 1 ligand 2)
- PDCD4 (programmed cell death 4)
- PLXNA2 (plexin A2)
- PPARGC1B (PPARG coactivator 1 beta)
- PSMB9 (proteasome 20S subunit beta 9)
- PSMD7 (proteasome 26S subunit, non-ATPase 7)
- PSORS1C1 (psoriasis susceptibility 1 candidate 1)
- PTGER4 (prostaglandin E receptor 4)
- PTGIS (prostaglandin I2 synthase)
- PTPN22 (protein tyrosine phosphatase non-receptor type 22)
- RETN (resistin)
- RGS1 (regulator of G protein signaling 1)
- RUNX3 (RUNX family transcription factor 3)
- SAA1 (serum amyloid A1)
- SERPINA1 (serpin family A member 1)
- SNAPC4 (small nuclear RNA activating complex polypeptide 4)
- SOD2 (superoxide dismutase 2)
- SOST (sclerostin)
- STAT3 (signal transducer and activator of transcription 3)
- STIM1 (stromal interaction molecule 1)
- SVEP1 (sushi, von Willebrand factor type A, EGF and pentraxin domain containing 1)
- TBKBP1 (TBK1 binding protein 1)
- TGFB1 (transforming growth factor beta 1)
- THBD (thrombomodulin)
- TIMP1 (TIMP metallopeptidase inhibitor 1)
- TLR4 (toll like receptor 4)
- TLR5 (toll like receptor 5)
- TLR9 (toll like receptor 9)
- TNF (tumor necrosis factor)
- TNFRSF11B (TNF receptor superfamily member 11b)
- TNFRSF1A (TNF receptor superfamily member 1A)
- TNFRSF1B (TNF receptor superfamily member 1B)
- TNFRSF6B (TNF receptor superfamily member 6b)
- TNFSF10 (TNF superfamily member 10)
- TNFSF11 (TNF superfamily member 11)
- TNFSF15 (TNF superfamily member 15)
- TXNDC5 (thioredoxin domain containing 5)
- UTS2 (urotensin 2)
- VEGFA (vascular endothelial growth factor A)
- VIM (vimentin)
- VIP (vasoactive intestinal peptide)
- WNT3A (Wnt family member 3A)
